GO term: cellular detoxification of nitrogen compound
Species: Sus scrofa
Database: Gene Ontology annotations
Description: Any cellular process that reduces or removes the toxicity of nitrogenous compounds which are dangerous or toxic. This includes the aerobic conversion of toxic compounds to harmless substances.
Identifier: GO:0070458
Synonyms: cellular detoxification of nitrogenous compound
Parent terms: is a detoxification of nitrogen compound; is a cellular detoxification; part of cellular response to stress
Aspect: biological process
Evidence codes: IEA electronic annotation

Genes annotated directly (2):
- GSTM3 (glutathione S-transferase mu 3): involved in, IEA
- MTARC1 (mitochondrial amidoxime reducing component 1): involved in, IEA
